# female stress incontinence

Organism: Homo sapiens
Source: Alliance of Genome Resources disease annotations
Evidence codes: IEA electronic annotation

Associated genes (1):
- RGS2 (regulator of G protein signaling 2): marker via orthology, IEA based on Rgs2 (Rno)

Identifier: DOID:724
Synonyms: female urinary stress incontinence
Parent terms: is a bladder disease; is a Urinary Incontinence, Stress
